Organism: Xenopus tropicalis
Source: Gene Ontology annotations
Aspect: biological process
Evidence codes: IEA electronic annotation

Genes annotated directly (2):
- sulf1 (sulfatase 1): acts upstream of or within, IEA
- sulf2 (sulfatase 2): acts upstream of or within, IEA

Further genes annotated to more specific terms (2):
- nptx1 (neuronal pentraxin 1)
- fbxo45 (F-box protein 45)

GO term: innervation
The process in which a nerve invades a tissue and makes functional synaptic connection within the tissue.
Identifier: GO:0060384
Parent terms: is a multicellular organismal process; part of nerve development
Child terms with annotated genes: axonogenesis involved in innervation (1); synapse assembly involved in innervation (1)
